STAT6 (signal transducer and activator of transcription 6)
Homo sapiens, ChEA3 tissue library, pancreas

Content: genes co-expressed with the factor in samples of this tissue

Co-expressed genes (300):
TMEM198B, CICP14, MROH1, ATG4B, RTEL1-TNFRSF6B, TMEM259, HDAC10, DOCK6, RECQL5, TEPSIN, ZMIZ2, PLXNA3, PHYKPL, ZNF276, LIME1, HGS, SPPL2B, LPIN3, PPIL2, PLEKHM1P1, MAPK8IP3, CSAD, CLK2, TUBGCP6, CCDC57,
AP1G2, ENGASE, WASH2P, IDUA, PACS2, RHOT2, RP11-274B21.3, FHIP2B, FBXL8, ARRDC1, RHBDF2, AGAP4, DGKQ, TSC2, DENND6B, CABIN1, SIN3B, SBF1, CAPN10, DNM2, MAU2, ARFGAP1, ARHGAP27, SH2B1, CEP295NL,
MZF1, AGAP5, SH2D3A, CALCOCO1, DNASE1, SH3GL1P3, NRBP2, WASH6P, ARHGEF1, TAF1C, STXBP2, SLC23A3, TYK2, FP325331.1, CPT1B, MRI1, RIPK3, OSBPL7, GGA1, ANAPC2, UBALD1, MAN2C1, ANKRD13D, TMEM44, PSD4,
D2HGDH, SLC8B1, SH3BP2, FCHSD1, KIFC2, DHX34, SLC26A1, ELMO3, TRPM4, CDK10, SSH3, NPIPB5, INTS3, ANKMY1, DGKA, SIRT7, ABCC10, LLGL2, CDK18, SMARCC2, MYO15B, THBS3, AGAP6, TRABD, CNKSR1,
PHLDB1, INTS11, NPIPB3, TCIRG1, GLI4, MICALL2, TBC1D17, LCAT, EML3, STK36, PLA2G6, MED15, HDAC7, HSH2D, RABEP2, MIB2, CHKB, VPS9D1, RRN3P3, ABCC3, TEKTIP1, ABCA7, FAAP100, TNFRSF14, KMT2B,
FHOD1, LZTR1, LMBR1L, KAT2A, ATG16L2, PDLIM7, POLM, MIGA2, ANKS3, TRIM56, SRC, TMEM63A, AGAP9, RDH13, DNAH1, SBNO2, GRK2, PILRB, DTX2P1, TEAD3, WDR90, WASH7P, SPDYE10, AHSA2P, SLC12A9,
TMEM184A, FCSK, ABTB1, PNPLA7, UBA7, HEXD, C1orf159, DENND4B, MC1R, MNT, CDK5RAP3, ZBTB7A, CLASRP, RABL2A, EXD3, ANGPTL8, GPR132, SGSM3, EME2, ZSWIM4, SLC27A1, NUMA1, BRAT1, FZR1, SPDYE3,
FAM156B, FAM193B, PABPC1L, NEIL1, PNKP, SH3GLB2, RP11-514P8.6, AC145212.2, AC093838.4, RNF207, PCED1A, UCKL1, ZNF692, PNPLA2, NBEAL2, IKBKB, TNFRSF25, GSDMB, SLC26A6, RHBDF1, EPS8L2, ABHD17A, ULK3, NPEPL1, RAB40C,
CACNB3, ZBTB48, ANKRD11, PICK1, PPP1R12C, TECPR1, CENPT, RP13-104F24.3, TOP3B, ATP13A1, MLLT6, CEP170B, APBB3, OGFR, DGLUCY, OR6L2P, TAFAZZIN, CYBC1, RP11-927P21.4, NEK8, SYMPK, GSDMD, RBCK1, ARAP3, PROSER3,
DMPK, FUT6, RP11-274B21.2, R3HDM2, DUS1L, SHROOM1, ACIN1, CC2D1A, PLXNB2, MAST2, GTF2IP20, NOXA1, KCP, JMJD7-PLA2G4B, EGFL8, ARHGEF16, ZNF335, TTLL3, FAM157A, KMT5C, PAPLN, RP13-104F24.1, SAP25, ZDHHC8, CROCC,
WBP1, RNF31, MAP3K12, PFKL, HSF4, MYO9B, CCDC142, FASTK, PCSK7, CAPN15, TMC4, PRSS22, MT-ND4, PLXNB1, TRADD, MT-ATP6, IRF3, TMC6, PLA2G4B, MLPH, CPSF1, PPP1R16A, OSBPL5, ACBD4, SLC49A3,
LENG8, NCKAP5L, DENND3, TBC1D3L, LRRC56, LRRC14, TRAF5, RGL2, ZNF513, DGAT1, CUL9, PRR12, MYL5, DCAF15, REXO1, CTC-250P20.2, IL4R, ANO8, KLF17P1, GGA3, TNK2, LZTS2, PRKD2, ZBTB12BP, XRCC3
